Set: Japanese encephalitis
Species: Homo sapiens
Database: Enrichr library Rare Diseases GeneRIF ARCHS4 Predictions
Set type: genes associated with a disease
Resource: https://www.ncbi.nlm.nih.gov/gene/about-generif

Genes (200):
PARP10, NBN, PLAUR, MMP19, SLAMF7, CXCL11, ICAM1, PILRA, RIGI, LACTB, IRF5, IRAK2, MYO1G, NFKB2, BCL3, MAN2B1, RNF19B, PLSCR1, ELL, IRF7, SOCS1, ISG15, CH507-9B2.1, NFKB1, SOCS3,
PLEK, ZNRF2, IFNB1, RIPK1, SQOR, LILRB4, NIPAL4, IFI44, CTSZ, PML, STAT5A, ACTR3, IFIH1, BCL2A1, IL10RA, ADGRE2, ZC3H12A, CXCL8, LGALS9, TRAF1, SERPINB2, HELZ2, OAS1, MAPKAPK2, CCRL2,
TLR8, TRIP10, SRC, IL1B, APOL6, TAP1, NFKBIE, CD68, TRIM25, EPOP, NINJ1, ADAR, NEURL3, SLAMF1, CMPK2, CCL3, MX1, TFEC, OASL, RAB7B, CMTR1, CCL3L3, GBP4, IFNGR2, TICAM1,
IL27, SLC43A3, GADD45B, ISG20, TSPAN33, INSIG1, RSAD2, TNFAIP8, NCF2, TLR2, N4BP1, FLVCR2, DHX58, SIGLEC1, BATF2, TNIP3, CYP27B1, ARID5A, PELI1, PTPN1, GPR132, LILRB1, HAPLN3, PIM3, LYN,
PI4K2B, STAT1, CCR5, CLCF1, KCNN4, TNF, EHD1, ZNF267, ABTB2, SAMSN1, SPHK1, KMO, RELB, SLC15A3, IL6, DUSP2, GBP2, SOD2, MSC, ADPRH, GRN, DTX3L, ACOD1, ADORA2A, IFI35,
B4GALT5, ZNFX1, SLC2A6, TNFAIP2, IFIT3, MGAT1, TRIM22, CD40, CYTH1, UNC93B1, CHMP4B, TYMP, CD83, DUSP5, SAMD9, OSCAR, LILRA3, GRAMD1A, RAB35, GBP1, DRAM1, LAP3, OAS2, MX2, PRKCD,
CD80, LCP2, HCK, IL1RN, USP18, CXCL3, IL10, WARS1, IL15RA, TNFSF9, PIK3R5, CREG1, IER3, PARP14, FTL, USP12, PIK3AP1, CD274, NOD2, COXFA4L3, AMPD3, MYO9B, PTGS2, FCAMR, TRIM21,
PARP12, IFIT1, TNFRSF1B, EPSTI1, STX11, FFAR3, ACSL1, APOL3, EMILIN2, SBNO2, CD4, PFKFB3, DDX60L, CCR7, TNIP1, CASP5, GPR84, ELF4, LITAF, MOB3C, LILRB2, OGFR, OAS3, CXCL10, IFIT2
